Gene list: Adult Cholangiocarcinoma
Species: Homo sapiens
Database: Enrichr library DisGeNET
Set type: genes associated with a disease
Resource: https://www.disgenet.org

Genes (55):
ABCB1, AFAP1-AS1, ANXA5, AP2A1, BSG, CBLL2, CCAT1, EPO, EPOR, EZH2, FGFR1, FGFR2, GATA6, HDAC3, HGF, IDH1, IDH2, KPNA2, MAPK7, MEN1, MET, MIR199A1, MIR199A2, MIR204, MIR21,
MITF, MMP2, MMP9, MUC1, MUC4, MUL1, NOS3, PBRM1, PCNA, PHB1, PPARG, PRKN, RAB7A, RAB7B, RANBP2, RARG, ROS1, SFRP1, SLC23A2, SLC7A5, SOX17, SOX2-OT, SPP1, STMN1, TBC1D9,
TFAP2A, TFRC, TGFB1, TGFBR2, TNC
